microRNA set: regulation of ribosome biogenesis (GO:0090069)
Species: Homo sapiens
Database: miEAA, GO Annotations indirect mature

microRNAs (1):
hsa-miR-532-3p
